Organism: Mus musculus
Source: miEAA, miRPathDB GO Biological process mature

microRNAs (2):
mmu-miR-2861 mmu-miR-142a-5p

microRNA set: muscle cell development
